Airway cells, Lung
Mus musculus, singleCellBase

Papers: Quantitative single-cell interactomes in normal and virus-infected Mouse lungs
Tissue: Lung

Markers, PMID 32461220 (2):
- Foxj1 (forkhead box J1)
- Scgb1a1 (secretoglobin, family 1A, member 1)
